# E2f1 (E2F transcription factor 1) (part 3 of 4)

Organism: Mus musculus
Source: UniBind robust binding sites
Method: ChIP-seq peaks with a well-placed motif match, within 1000 bases of a transcription start site; from most of the collection's experiments

Genes with a site, most supported first, continued:
Gm13889, Commd9, Ldlrad3, Trim44, Fjx1, Caprin1, Lmo2, Hipk3, Cstf3, Prrg4, Wt1, Wt1os, Rcn1, Arl14ep, Lin7c, Lgr4, Ccdc34, Lpcat4, Slc12a6, ENSMUSG00000096764, Katnbl1, Ryr3, Dph6, Gm13972, Cdin1,
Gm13977, ENSMUSG00000099470, Srp14, Bmf, Inafm2, Bahd1, Rad51, Rmdn3, Gchfr, Dnajc17, Zfyve19, Spint1, Chac1, Oip5os1, Nusap1, Oip5, Rtf1, Itpka, Ltk, Tyro3, Zfp106, Tmem62, ENSMUSG00000105465, Mapda, Lcmt2,
Map1a, Pdia3, Catsper2, Serf2, Wdr76, Mfap1a, Frmd5, Golm2, Gm14019, Eif3j1, ENSMUSG00000104603, Spg11, B2m, Shf, Spata5l1, Slc30a4, Sema6d, Fbn1, ENSMUSG00000053615, Cep152, Shc4, Eid1, Secisbp2l, Dtwd1, Fam227b,
Slc27a2, Trpm7, Sppl2a, Dusp2, Kcnip3, Mrps5, Zfp661, Nphp1, Zc3h8, Ttl, ENSMUSG00000087151, Sirpa, Stk35, Idh3b, Ebf4, Ptpra, Mrps26, 4930473A02Rik, Lzts3, Slc4a11, Dnaaf9, Atrn, ENSMUSG00000085566, Ap5s1, Slc23a2,
Gm14051, Gpcpd1, Crls1, Gm14104, Bmp2, Plcb1, Jag1, Btbd3, Ism1, ENSMUSG00000085071, Kif16b, Kif16bos, Pcsk2, Pcsk2os1, Bfsp1, Rrbp1, Ovol2, ENSMUSG00000084837, Slc24a3, Insm1, Kiz, Nkx2-4, Pax1, Nxt1, Ninl,
Rspo4, Scrt2, Srxn1, Tcf15, Csnk2a1, Bcl2l1, Tpx2, Ttll9, Xkr7, Pofut1, Plagl2, Nol4l, ENSMUSG00000079001, Dnmt3b, ENSMUSG00000079000, Snta1, Zfp341, ENSMUSG00000097602, Chmp4b, Itch, Dynlrb1, Pigu, Mir695, Ncoa6, Trpc4ap,
Mmp24, Spag4, Rbm39, Cnbd2, Scand1, Norad, Epb41l1, Gm14169, Rab5if, 5430405H02Rik, Dsn1, Mtcl2, Samhd1, Rpn2, Mroh8, Src, Blcap, Ctnnbl1, Vstm2l, Tgm2, Snhg17, Ralgapb, Actr5, Mafb, Top1,
Zhx3, Emilin3, Chd6, Gm45447, Ptprt, 9430021M05Rik, Srsf6, Tox2, Ttpal, Serinc3, 0610039K10Rik, Pkig, Rims4, Sdc4, Sys1, Gm14302, Gm20458, Dbndd2, Dnttip1, Wfdc3, Slc12a5, Ncoa5, Cdh22, Trp53rka, Eya2,
Ncoa3, Gm11464, Sulf2, Prex1, Trp53rkb, Arfgef2, Stau1, Kcnb1, 1110018N20Rik, B4galt5, Rnf114, Spata2, Snai1, Ube2v1, ENSMUSG00000085914, Gm20431, Peds1, Adnp, Mocs3, Dpm1, ENSMUSG00000093752, Kcng1, Atp9a, Sall4, Gm14261,
Zfp217, Pfdn4, Gm16796, Bmp7, Rae1, Rbm38, Pmepa1, Pmepa1os, Ankrd60, Rab22a, Ppp4r1l-ps, Vapb, Npepl1, Gnasas1, ENSMUSG00000098342, ENSMUSG00000098535, Gnas, Nelfcd, Ppp1r3d, Fam217b, Cdh4, Taf4, 4921531C22Rik, Psma7, Ss18l1,
Hrh3, Osbpl2, Adrm1, Cables2, Mrgbp, Tcfl5, Mir124a-3, ENSMUSG00000098051, Ythdf1, Arfgap1, Chrna4, Kcnq2, Gmeb2, Zbtb46, Dnajc5, Zfp512b, Samd10, Rgs19, Pex2, Zc2hc1a, Hey1, Mrps28, Tpd52, Zbtb10, Zfp704,
Snx16, Ralyl, ENSMUSG00000102215, E2f5, Ca2, Pde7a, Tbl1xr1, Gm43672, Gm37136, Pld1, Eif5a2, 1700112D23Rik, ENSMUSG00000065361, ENSMUSG00000102505, Mynn, Sec62, ENSMUSG00000097786, Phc3, Skil, Zmat3, Pik3ca, Mfn1, Gnb4, Ndufb5, Mrpl47,
Usp13, Pex5l, Fxr1, Gm43077, Sox2, Atp11b, Dcun1d1, ENSMUSG00000085655, Acad9, Trpc3, Spry1, Gm42922, Ankrd50, Hspa4l, Larp1b, Noct, Naa15, Setd7, 5031434O11Rik, Gm38200, Exosc8, Alg5, Rfxap, Nbea, Wwtr1,
Pfn2, Tsc22d2, Selenot, Med12l, Gm43570, Mme, Miso1, Ssr3, ENSMUSG00000048916, Mir8120, Shox2, Rsrc1, Schip1, 1110032F04Rik, Gm17641, Kpna4, Ppm1l, B3galnt1, Nmd3, Serpini1, Pdcd10, Rapgef2, 6430573P05Rik, Glrb, Pdgfc,
Rbm46, Sfrp2, Tmem131l, Fhdc1, Lrba, Etv3, Arhgef11, ENSMUSG00000093230, Ntrk1, Prcc, Mettl25b, Isg20l2, Iqgap3, Arhgef2, ENSMUSG00000093390, Msto1, Ash1l, Dap3, Fdps, Clk2, Scamp3, Krtcap2, Trim46, Adam15, Cks1b,
Shc1, Pygo2, Adar, Ube2q1, 4632404H12Rik, She, Atp8b2, Rab13, ENSMUSG00000105350, Slc27a3, Tdrkh, ENSMUSG00000097515, Gm42463, Pogz, Psmb4, Pi4kb, ENSMUSG00000085956, Cdc42se1, Mllt11, Cers2, ENSMUSG00000093424, Mcl1, Rprd2, Prpf3, Gm26594,
Ciart, Plekho1, Otud7b, Bola1, H2ac21, H2ac20, Gm15444, ENSMUSG00000106431, H3c15, Gm20632, Gm20633, H3c14, H3c13, Gm42743, H2bc18, ENSMUSG00000095701, ENSMUSG00000064796, Terc, Lix1l, Rbm8a, 6330549D23Rik, Gphr, Gja5, Bcl9, Prkab2,
Tbx15, Tent5c, ENSMUSG00000053957, Man1a2, Ttf2, Ptgfrn, Igsf3, Atp1a1, Slc22a15, Vangl1, ENSMUSG00000089916, Tspan2, Tspan2os, Sike1, Csde1, Dennd2c, Bcas2, Trim33, Hipk1, Dclre1b, Ap4b1, Gm43064, Phtf1, Phtf1os, Magi3,
Lrig2, ENSMUSG00000105659, Slc16a1, Mov10, St7l, Capza1, Wnt2b, Rap1a, Wdr77, Atp5pb, Gm42890, Dram2, Cept1, Kcna2, Lamtor5, Kcnc4, Alx3, Gnai3, Atxn7l2, Sypl2, ENSMUSG00000105961, Sort1, Gm12523, Celsr2, Gpsm2,
Henmt1, ENSMUSG00000051638, Eeig2, Vav3, Rnpc3, Dph5, A930005H10Rik, Slc72a1, Agl, Plppr5, Snx7, Ptbp2, Tlcd4, Alg14, Cnn3, Abcd3, Arhgap29, ENSMUSG00000057359, Mir760, ENSMUSG00000105057, Bcar3, Arln, 4933405D12Rik, Usp53, Sec24d,
Ndst3, Ugt8a, Camk2d, Neurog2, Ap1ar, Gm43653, Fam241a, Pla2g12a, Sec24b, Npnt, Ints12, Gstcd, Ppa2, Gm43254, Tet2, Gm42567, Ube2d3, 4930539J05Rik, Nfkb1, Ppp3ca, Dnajb14, Lamtor3, Gm43689, Adh5, Metap1,
Tspan5, Rap1gds1, Pdlim5, Pkn2, 9530052C20Rik, Gm43646, Gm43445, Selenof, Hs2st1, Sh3glb1, Ddah1, 2410004B18Rik, Syde2, Lpar3, Ssx2ip, Spata1, Gng5, Rpf1, Prkacb, Gm43573, Adgrl2, Fubp1, Dnajb4, Nexn, Miga1,
Usp33, Ak5, St6galnac3, Msh4, Rabggtb, ENSMUSG00000065463, Gm43400, Slc44a5, Cryz, Tyw3, Negr1, ENSMUSG00000085084, Zranb2, ENSMUSG00000105834, 1810013D15Rik, Cth, Ankrd13c, Plag1, Chchd7, Bpnt2, Ubxn2b, Sdcbp, Nsmaf, Tox, Rab2a,
Chd7, Cfap418, ENSMUSG00000106355, Trp53inp1, Ints8, Dpy19l4, Cibar1, Runx1t1, Otud6b, Gm11837, Tmem64, Osgin2, Ripk2, Parail, Ttpa, Pnisr, Faxc, Fbxl4, Epha7, Bach2, Casp8ap2, Mdn1, Lyrm2, Ankrd6, Ube2j1,
4933421O10Rik, Pm20d2, Srsf12, Pnrc1, Cnr1, Akirin2, Rars2, Orc3, Slc35a1, Zfp292, Tzmp1, Smu1, B4galt1, Bag1, Chmp5, Ube2r2, Dcaf12, Kif24, Nudt2, Fam219a, Dnai1, Enho, Gm12406, Phf24, Vcp,
Stoml2, Unc13b, Rusc2, Ccdc107, Rmrp, Npr2, ENSMUSG00000092675, Reck, Glipr2, ENSMUSG00000086211, Grhpr, Frmpd1, Dcaf10, Slc25a51, Shb, Igfbpl1, Tdrd7, Tmod1, Xpa, ENSMUSG00000087383, Nans, Coro2a, Gabbr2, Anks6, Galnt12,
Tgfbr1, Erp44, Invs, Msantd3, Tmeff1, Smc2, Smc2os, Slc44a1, Tmem38b, Rad23b, Klf4, Elp1, Abitram, Ctnnal1, Frrs1l, Epb41l4b, ENSMUSG00000085654, Pakap, Lpar1, Ecpas, Gng10, Ugcg, E130308A19Rik, Snx30, Zfp37,
Slc31a2, Bspry, Alad, Zfp618, Col27a1, Whrn, Tmem268, Pappa, Astn2, Cdk5rap2, C630043F03Rik, Ptprd, B230208B08Rik, Nfib, Zdhhc21, Ttc39b, Psip1, Ccdc171, Bnc2, Sh3gl2, Rraga, Acer2, Slc24a2, Mllt3, Gm12631,
Gm49890, Mtap, Elavl2, Tusc1, Caap1, Nfia, Tm2d1, ENSMUSG00000088548, Patj, Kank4, ENSMUSG00000092763, Alg6, Itgb3bp, Ror1, Cachd1, Raver2, Jak1, E130102H24Rik, Ak4, Dnajc6, Leprot, Slc35d1, Dab1, Prkaa2, Usp24,
Dhcr24, Pars2, Lrrc42, Ift25, Ndc1, Glis1, ENSMUSG00000092723, Lrp8, Lrp8os3, Podn, Scp2, Zyg11a, Coa7, Orc1, Prpf38a, Zfyve9, Kti12, Eps15, Rnf11, Elavl4, Bend5, Trabd2b, Foxd2, Foxd2os, Foxe3,
Cmpk1, Gm24045, Stil, Efcab14, Mob3c, Rad54l, ENSMUSG00000028700, Mast2, Nasp, Akr1a1, Mutyh, Toe1, Zswim5, Hectd3, Eif2b3, Plk3, Rps8, Gm26330, Snord55, Kif2c, Rnf220, ENSMUSG00000087228, Slc6a9, B4galt2, Gm12841,
Ptprf, Hyi, Med8, Szt2, Elovl1, Cdc20, Svbp, Ybx1, Ppcs, Zmynd12, Rimkla, Foxj3, Frg2f1, Hivep3, Foxo6, Kcnq4, Rims3, Smap2, Rlf, Cap1, Mycl, Heyl, Rragc, Gm12905, Pou3f1,
ENSMUSG00000098760, Fhl3, Gm12915, Yrdc, 1110065P20Rik, Maneal, 1700125G02Rik, Rspo1, Gm32371, Grik3, Stk40, Col8a2, Ago1, Clspn, Psmb2, Tfap2e, Zmym4, Sfpq, Zmym1, Dlgap3, Phc2, Zfp362, Trim62, Azin2, Ak2,
Rnf19b, 1700086P04Rik, Fndc5, Nhsl3, Marcksl1, Adgrb2, Nkain1, Pum1, Sdc3, Tmem200b, Gm12992, Gm50475, Epb41, ENSMUSG00000084869, Oprd1, Taf12, Snora16a, Snhg12, ENSMUSG00000105911, Trnau1ap, Snora73a, Snhg3, Sesn2, Gm12981, Ppp1r8,
Fam76a, Wasf2, Gpr3, Map3k6, Slc9a1, Mir5122, Kdf1, Gpatch3, Gpn2, Zdhhc18, Pigv, Rps6ka1, Pdik1l, Mtfr1l, Selenon, Man1c1, Maco1, Tmem50a, Runx3, Clic4, Rcan3, Pnrc2, Fuca1, Pithd1, Eloa,
Zfp46, ENSMUSG00000066178, Luzp1, Kdm1a, Ephb2, Epha8, Wnt4, ENSMUSG00000101493, Hspg2, Usp48, Rap1gap, Rap1gapos, Alpl, Hp1bp3, Kif17, Pink1, ENSMUSG00000098364, AB041806, Camk2n1, Otud3, Tmco4, Htr6, ENSMUSG00000110296, Nbl1, Micos10,
Akr7a5, Slc66a1, Mrto4, Emc1, Iffo2, Igsf21, Arhgef10l, Rcc2, Sdhb, Atp13a2, Crocc, Epha2, Fam131c, Zbtb17, ENSMUSG00000048406, Fblim1, Plekhm2, Ddi2, Tmem51, Tmem51os1, Kazn, Prdm2, Lrrc38, Tnfrsf1b, Smarca5-ps,
Gm13231, ENSMUSG00000094417, Gm13238, ENSMUSG00000082195, ENSMUSG00000093919, ENSMUSG00000081179, 2510039O18Rik, Draxin, Fbxo6, Exosc10, Kif1b, Ube4b, Gm24381, Clstn1, Pik3cd, Slc25a33, Gm13067, Errfi1, 1700045H11Rik, Per3, Dnajc11, Nol9, Plekhg5, Espn, Acot7,
Gpr153, Icmt, Rpl22, Chd5, Kcnab2, Nphp4, Ajap1, Dffb, Cep104, Lrrc47, Trp73, Tprg1l, Arhgef16, Prdm16, Prdm16os, Ttc34, Pank4, Plch2, Ski, Prkcz, Gnb1, Nadk, Cdk11b, Gm16023, Fndc10,
Tmem240, 1500002C15Rik, Atad3a, Atad3aos, Mrpl20, Dvl1, Acap3, Pusl1, Ube2j2, Agrn, Krit1, Ankib1, Akap9, Fzd1, Cdk14, Cldn12, Gtpbp10, Steap2, Steap1, Sri, Adam22, Dbf4, Slc25a40, Rundc3b, Abcb4,
Tmem243, Elapor2, Gm15734, Pclo, Cacna2d1, Sema3c, Gnai1, Rsbn1l, A630072M18Rik, Ptpn12, Fam185a, Ccdc146, Pmpcb, Reln, Kmt2e, 5031425E22Rik, Gm43566, Pus7, Hycc1, Nup42, Kcnh2, Slc4a2, Fastk, Agap3, ENSMUSG00000104190,
Gbx1, Smarcd3, Nub1, Rheb, Prkag2, Galnt11, ENSMUSG00000054116, Kmt2c, 1700096K18Rik, En2, Cnpy1, 9530036O11Rik, Rnf32, Nom1, Mnx1, Ube3c, Dnajb6, ENSMUSG00000053121, Garem2, 3110082J24Rik, Selenoi, Kcnk3, Mapre3, ENSMUSG00000106229, Cgref1,
Preb, Slc5a6, Atraid, Slc30a3, Nrbp1, Gm9970, Fndc4, Zfp512, ENSMUSG00000106950, Mrpl33, Fosl2, Ppp1cb, Gm43312, Prr14l, Depdc5, Ywhah, Nkx1-1, Fam53a, ENSMUSG00000097271, Fgfr3, Nsd2, Nelfa, Nat8l, Mxd4, Zfyve28,
Cfap99, Fam193a, Add1, Mir7036b, Htt, Rgs12, Dok7, Adra2c, Trmt44, Htra3, Grpel1, 2210406O10Rik, D5Ertd579e, Bloc1s4, Gm43701, Ppp2r2c, Crmp1, Nsg1, Zbtb49, Lyar, Tmem128, Zfp518b, Rab28, Cpeb2, Fbxl5,
Gm43182, Gm42555, Tapt1, Gm42984, Qdpr, Slit2, Adgra3, Gm42460, Ccdc149, Lgi2, Zcchc4, Sel1l3, Stim2, Arap2, Rell1, Klf3, ENSMUSG00000097640, ENSMUSG00000106205, Fam114a1, Mir574, Klhl5, Lias, Rpl9, Smim14, Gm43552,
ENSMUSG00000107195, Ube2k, N4bp2, ENSMUSG00000106978, Gm26725, Apbb2, Slc30a9, Bend4, ENSMUSG00000097840, ENSMUSG00000106832, Atp8a1, Gm5108, Guf1, ENSMUSG00000107291, Gabra4, Slain2, ENSMUSG00000052154, Sgcb, Gm43799, Usp46, Rasl11b, Scfd2, Fip1l1, Chic2, Kit,
Srd5a3, Tmem165, Clock, Gm7467, Cracd, ENSMUSG00000103529, Rest, Igfbp7, Epha5, Cenpc1, Uba6, Ythdc1, Rufy3, Slc4a4, Gm9958, Ankrd17, Mthfd2l, Rchy1, Thap6, G3bp2, Naaa, Scarb2, Shroom3, Septin11, Gm43173,
Ccng2, Cnot6l, Fras1, Bmp2k, Gm9484, Paqr3, ENSMUSG00000045238, Prkg2, Enoph1, Tmem150c, Cops4, Abraxas1, Gm43514, Cds1, Ptpn13, 1700016H13Rik, Aff1, Klhl8, Nudt9, Gm43545, Thoc2l, Lrrc8b, Lrrc8c, Lrrc8d, Zfp326,
Barhl2, ENSMUSG00000099061, Gm29464, Hfm1, Ephx4, Gm42902, Glmn, Rpap2, Gm43592, Dipk1a, Ccdc18, Tmed5, Pigg, Gm43081, ENSMUSG00000072769, Tmem271rt, Pcgf3, Fgfrl1, Gtpbp6, Pgam5, Fbrsl1, Gm42596, Galnt9, Ddx51, Noc4l,
Ep400, Gm15559, Ulk1, Chek2, Hscb, Ttc28, Gm42778, Mn1, Srrd, Hps4, Grk3, 2900026A02Rik, Wscd2, Coro1c, Ssh1, Usp30, Trpv4, Git2, Ankrd13a, 4930515G01Rik, Gm57857, 2210016L21Rik, Acads, Cabp1, Dynll1,
ENSMUSG00000086368, Srsf9, Triap1, Gatc, Cox6a1, ENSMUSG00000107288, Msi1, Gm43231, ENSMUSG00000094377, ENSMUSG00000096243, Pxn, Gcn1, Rab35, 1110006O24Rik, Bicdl1, Prkab1, Suds3, ENSMUSG00000086047, Pebp1, Vsig10, ENSMUSG00000072688, Wsb2, Ksr2, Fbxo21, ENSMUSG00000088085,
Tesc, Gm42545, Hrk, Med13l, Tbx3, Plbd2, Ptpn11, Hectd4, Trafd1, Gm42020, Naa25, Tmem116, Erp29, Mapkapk5, Adam1a, Gm42878, Acad12, Acad10, Brap, Atxn2, Cux2, Pptc7, Vps29, Rad9b, Atp2a2,
Ift81, P2rx4, Camkk2, Gm43684, Rnf34, Kdm2b, Orai1, ENSMUSG00000106555, Tmem120b, Setd1b, Mlxip, Gm15747, Diablo, Clip1, Gm43797, Gm42651, Zcchc8, Kntc1, Rsrc2, Denr, Hip1r, Vps37b, ENSMUSG00000106261, Cdk2ap1, Sbno1,
ENSMUSG00000099144, Gm37415, Snrnp35, Gtf2h3, Eif2b1, Atp6v0a2, Ncor2, Aacs, Tmem132b, Tmem132c, Slc15a4, Gm43474, Tmem132d, Fzd10os, Fzd10, Stx2, Mmp17, Mrps17, Nipsnap2, Chchd2, Nupr2, Rabgef1, Auts2, Castor2, Gm15627,
Rcc1l, B230377A18Rik, Gtf2i, Gtf2ird1, Gm42882, Eif4h, Limk1, Abhd11, Bud23, Dnajc30, Vps37d, Fzd9, Nsun5, Por, Styxl1, Mdh2, Ywhag, Ssc4d, Dtx2, Sh2b2, ENSMUSG00000086220, Cux1, Srrt, Ephb4, ENSMUSG00000106237,
Ppp1r35, Zcwpw1, Cops6, Fam20c, Pdgfa, 6330403L08Rik, Prkar1b, Dnaaf5, ENSMUSG00000086873, Sun1, Adap1, Gpr146, Chlsn, Zfand2a, Elfn1, Mrm2, Nudt1, Snx8, Eif3b, Ttyh3, Brat1, Ap5z1, Papolb, Radil, Slc29a4,
Rnf216, Spdye4b, Rbak, Zfp12, Zfp316, BC030343, Zfp853, Ints15, Gm42501, Zdhhc4, ENSMUSG00000089889, Daglb, Fam220a, Smim10l3, Usp42, Bri3, Nptx2, Smurf1, Arpc1b, Atp5mf, Zfp655, Cdk8, Wasf3, Gpr12, Usp12,
Gtf3a, Gsx1, Mtus2, Gm15721, Ubl3, Katnal1, Hsph1, B3glct, N4bp2l1, Kl, Rfc3, Casd1, Sgce, Ppp1r9a, Pon2, Sem1, Dlx6, Asns, C1galt1, Mios, Glcci1, A430035B10Rik, Ica1, Coxfa4, Phf14,
Tmem168, Samtor, Gpr85, Smim30, 1110019D14Rik, Met, Capza2, St7, ENSMUSG00000098525, ENSMUSG00000098567, ENSMUSG00000098874, Cftr, Cttnbp2, Kcnd2, Fam3c, Ptprz1, Cadps2, Pot1a, ENSMUSG00000043340, Gm42547, Arf5, Snd1, Lrrc4, Prrt4, Impdh1,
Calu, Ccdc136, ENSMUSG00000092956, ENSMUSG00000104796, Flnc, Irf5, Tspan33, Smo, Ahcyl2, Strip2, Ube2h, 1700095J07Rik, Klhdc10, Copg2, ENSMUSG00000085321, Klf14, Podxl, Plxna4, Chchd3, Gm1401, Agbl3, Cyren, Stmp1, Dgki, D630045J12Rik,
Zc3hav1l, Zc3hav1, Ubn2, Luc7l2, Clec2l, Tbxas1, Hipk2, Parp12, 4930599N23Rik, Kdm7a, Gm49041, Slc37a3, Mkrn1, Gm10244, Dennd2a, Braf, Agk, Dennd11, Ssbp1, Ephb6, Fam131b, Epha1, Arhgef5, Gm44731, Zfp786,
Zfp398, Zfp282, Zfp783, Zfp777, ENSMUSG00000092928, Zfp746, Krabd3, Gm16630, Igf2bp3, Pals2, Gm6559, Snx10, Hoxa2, ENSMUSG00000085696, Hoxa4, Hoxa5, Hoxa10, Hoxa13, ENSMUSG00000098484, Tax1bp1, Gm43966, Jazf1, 9130019P16Rik, Wipf3, Plekha8,
Mturn, Gm28402, Znrf2, Lsm5, Avl9, Fkbp9, Ppm1k, Pyurf, Vopp1, Abcg2, Herc3, Tigd2, Ccser1, ENSMUSG00000097924, Grid2, Prdm5, ENSMUSG00000085689, Gng12, ENSMUSG00000053442, Gadd45a, E230016M11Rik, Eif2ak3, Foxi3, Rnf103, Reep1,
St3gal5, Atoh8, 0610030E20Rik, Gm45051, Tmem150a, Kcmf1, Tmsb10, Suclg1, Sema4f, Mogs, Wbp1, Gm44287, Dctn1, Tet3, B230319C09Rik, Tex261, Zfp638, Cyp26b1, Exoc6b, Rab11fip5, Egr4, Tgfa, Timcc, C87436, Snrnp27,
Aak1, 2610306M01Rik, Gfpt1, Antxr1, Gm44414, Cnbp, ENSMUSG00000107798, Hmces, Gm26636, H1f10, Gm5577, ENSMUSG00000106591, Rab7, Gata2, Sec61a1, Gm44430, Kbtbd12, Mgll, ENSMUSG00000097730, Abtb1, Gm15612, Podxl2, Plxna1, Txnrd3, Zxdc,
Cfap100, Klf15, Iqsec1, Wnt7a, ENSMUSG00000108804, Xpc, Lsm3, Fgd5, Nr2c2, Prickle2, Suclg2, Eogt, Gm44065, Tmf1, Foxp1, Gm20696, Eif4e3, Gpr27, Prok2, Gm26748, Rybp, Shq1, Gxylt2, Ppp4r2, Pdzrn3,
Trnt1, Sumf1, Arl8b, Edem1, Lhfpl4, Prrt3, Atp2b2, Slc6a11, Slc6a1, Hrh1, Syn2, ENSMUSG00000097486, Pparg, Rpl32, Snora7a, Mbd4, Ift122, Plxnd1, Tmcc1, Zfand4, Gm44103, Marchf8, Gm44957, Zfp422, Zfp637,
Hnrnpf, ENSMUSG00000042087, Gm43863, Rasgef1a, Ret, Cacna1c, Dcp1b, Adipor2, Fbxl14, Erc1, Wnk1, B4galnt3, Il17ra, Tmem121b, Hdhd5, Atp6v1e1, Bcl2l13, Rimklb, Gm5112, Foxj2, Gm26826, Necap1, Pex5, Lpcat3, Atn1,
Gm45234, P3h3, Ptms, Mlf2, Pianp, Zfp384, Mir7045, Gapdh, ENSMUSG00000030337, Ltbr, Cd9, ENSMUSG00000101162, Parp11, Prmt8, Tspan9, ENSMUSG00000056771, Tulp3, Gm26770, Fkbp4, Gm10069, Ybx3, Etv6, Lrp6, Dusp16, Cdkn1b,
Gm6728, Atf7ip, Gm44140, Eps8, Strap, Plekha5, Aebp2, Cmas, Etnk1, Kras, Gm15706, Rassf8, ENSMUSG00000085658, Gm43909, Itpr2, Fgfr1op2, Ints13, Tm7sf3, Ppfibp1, Mrps35, Ergic2, 4732416N19Rik, Tmtc1, Sinhcaf, ENSMUSG00000085355,
Bicd1, Cacng7, Mir935, Mboat7, Ttyh1, 9430041J12Rik, Leng8, D030047H15Rik, Ppp1r12c, Tmem238, Zfp628, Zfp524, Fiz1, Gm44973, Zfp580, Epn1, Zfp787, Gm45841, Gm36371, Rnf225, Ube2m, Lig1, Zswim9, Nlrp5-ps, Zfp541,
Ccdc9, Bbc3, Sae1, Zc3h4, Tmem160, Gm29443, Strn4, Fkrp, Calm3, Hif3a, Nova2, Mypop, ENSMUSG00000074355, Dmwd, Meiosin, Fbxo46, Qpctl, Snrpd2, Eml2, Mir330, Vasp, Fosb, Ercc2, Mark4, Gemin7,
Relb, Clptm1, Tomm40, Lncob1, Bcl3, Zfp180, Cadm4, Zfp428, Xrcc1, Arhgef1, Zfp526, Dedd2, Gsk3a, Erf, Bckdha, Exosc5, Tgfb1, Ccdc97, Egln2, Rab4b, Numbl, Ltbp4, Sertad1, Prx, ENSMUSG00000087371,
Pld3, 2310022A10Rik, Akt2, Map3k10, Zfp607b, Zfp59, Psmc4, Fbl, ENSMUSG00000109015, Dyrk1b, Eid2, Eid2b, Supt5, Rps16, ENSMUSG00000077711, Lrfn1, Pak4, Fbxo27, Fbxo17, Mrps12, Sars2, Hnrnpl, Kcnk6, Spint2, Ppp1r14a,
Dpf1, Zfp568, 1700020L13Rik, Wdr62, E130208F15Rik, Lrfn3, Aplp1, Usf2, ENSMUSG00000097750, Scn1b, Gramd1a, Wtip, Gpi1, Gm12758, ENSMUSG00000086526, Garre1, Lsm14a, ENSMUSG00000086184, ENSMUSG00000108732, Chst8, Slc7a10, Lrp3, Nudt19, Pdcd5, Zfp507,
E130304I02Rik, Tshz3, Uri1, Gm30684, Zfp715, Syt3, Pold1, Kcnc3, ENSMUSG00000109491, Ptov1, Med25, Rps11, Rpl13a, Kcna7, Ntf5, Gys1, Ruvbl2, Plekha4, Ppp1r15a, Cyth2, Gm45444, Grin2d, Nomo1, Kcnc1, Saal1,
Ldha, Tmem86a, Gm45474, Zdhhc13, Cyfip1, Nipa1, Gabra5, Gabrb3, Peg12, Chrna7, Otud7a, 4930554H23Rik, Klf13, Mtmr10, Gm45212, Fan1, Apba2, Entrep2, Tars3, Tm2d3, Pcsk6, Gm20684, Selenos, Gm45081, Chsy1,
Synm, Gm45102, Nr2f2, Gm44688, Rgma, A730056A06Rik, Fam174b, ENSMUSG00000091890, Slco3a1, Akap13, Klhl25, Mfge8, Abhd2, ENSMUSG00000108387, Mir9-3hg, ENSMUSG00000108616, LOC118567517, Mesp2, Zfp710, Prc1, Man2a2, Furin, Crtc3, Wdr73, Zfp592,
Gm44899, Rps17, Cpeb1, Ap3b2, 2900076A07Rik, Whamm, Homer2, Btbd1, Tm6sf1, Hdgfl3, Bnc1, ENSMUSG00000052779, Sh3gl3, Gm45089, Adamtsl3, Arnt2, Zfand6, 2610206C17Rik, Tmem135, Gm44995, Fzd4, Prss23, Hikeshi, Picalm, 2310010J17Rik,
Tmem126b, Pcf11, Fam181b, ENSMUSG00000054061, Tenm4, Gab2, Usp35, Alg8, Pak1, Acer3, Lrrc32, Emsy, Thap12, ENSMUSG00000086477, Wnt11, Dgat2, Arrb1, ENSMUSG00000097974, Rnf169, Chrdl2, P4ha3, Ppme1, C2cd3, Relt, Arhgef17,
Stard10, Arap1, ENSMUSG00000110239, Phox2a, Anapc15, Numa1, Pgap2, Nup98, Rhog, Apbb1, Trim3, Rrp8, Ilk, Dchs1, Rbmxl2, Syt9, Eif3f, Tub, Lmo1, Snora3, Akip1, Tmem9b, 4930431P19Rik, Scube2, Dennd5a,
Sbf2, Ampd3, B430319F04Rik, Eif4g2, Usp47, Tead1, ENSMUSG00000085945, Bmal1, Rras2, Copb1, Psma1, Pde3b, 4933406I18Rik, 1110004F10Rik, ENSMUSG00000087621, Plekha7, Snord14a, Rps13, Gm44777, Pik3c2a, ENSMUSG00000108461, Xylt1, Gm45153, Arl6ip1, Tmc7,
Gde1, Ccp110, Gprc5b, Mosmo, ENSMUSG00000097343, Slc68a2, Cdr2, Mettl9, ENSMUSG00000053358, Gga2, Ndufab1, Dctn5, Palb2, Prkcb, Rbbp6, ENSMUSG00000108452, Arhgap17, Zkscan2, Hs3st4, Gm27040, Katnip, Gtf3c1, Gsg1l, Sbk1, Sh2b1,
Mapk3, Ypel3, ENSMUSG00000055323, Aldoa, Gm57854, Doc2a, Kctd13, Pagr1a, Pagr1b, Cd2bp2, Zfp553, Zfp688, Fbrs, Zfp629, Bcl7c, Mir762, Setd1a, Zfp668, Bckdk, Prss36, Armc5, Rgs10, Tial1, Gm32816, Inpp5f,
Plpp4, Wdr11, Fgfr2, Nsmce4a, Htra1, Pstk, Hmx3, Fam53b, Zranb1, Ctbp2, Edrf1, Dock1, Insyn2a, Mki67, ENSMUSG00000109898, ENSMUSG00000110078, Ebf3, Glrx3, Tcerg1l, Ppp2r2d, Mapk1ip1, Bnip3, Stk32c, Pwwp2b, Inpp5a,
Nkx6-2, Zfp511, Tubgcp2, Echs1, Paox, Mtg1, Sirt3, Psmd13, B4galnt4, Ptdss2, Hras, Lrrc56, Rassf7, Mir210, Pidd1, Cracr2b, Cd151, Gm10575, Polr2l, Tollip, Brsk2, Mob2, Dusp8, ENSMUSG00000109958, Ifitm10,
Igf2, Igf2os, Cd81, R74862, Kcnq1ot1, Cdkn1c, Cars1, ENSMUSG00000086828, Ppfia1, Fgf3, Zfp358, Pnpla6, Camsap3, Trappc5, Gm45231, Map2k7, Gm49320, Snapc2, Timm44, Shcbp1, Efnb2, Nalf1, ENSMUSG00000105098, Col4a1, Col4a2,
Naxd, Arhgef7, ENSMUSG00000047935, ENSMUSG00000092656, Atp11a, Cul4a, Pcid2, Lamp1, Grtp1, ENSMUSG00000099338, Slc9d1, Dcun1d2, ENSMUSG00000107742, Cdc16, Champ1, Coprs, Tdrp, Dlgap2, Arhgef10, Gm37844, Csmd1, Agpat5, ENSMUSG00000083218, ENSMUSG00000098476, Gm21769,
6820431F20Rik, 2610005L07Rik, Slc25a15, 1810012K16Rik, Smim19, Slc20a2, Ikbkb, Ank1, Gm15816, Golga7, Gm45412, Sfrp1, Adam9, Tm2d2, Htra4, Tacc1, Fgfr1, Nsd3, Ddhd2, Gm17484, Hgsnat, Rnf170, Hook3, Gm45692, Adgra2,
Eif4ebp1, Unc5d, Mak16, Ppp2cb, Rbpms, Leprotl1, Tnks, ENSMUSG00000054247, Prag1, Trmt9b, Fgf20, Micu3, Mir7666, Zdhhc2, Mtmr7, Asah1, Ufsp2, Cfap96, Snx25, Gm15634, Slc25a4, Acsl1, Cenpu, Stox2, Rwdd4a,
Trappc11, Cdkn2aip, E030037K01Rik, Wwc2, Dctd, Tenm3, ENSMUSG00000100706, Neil3, Vegfc, Spcs3, Hand2, Hand2os1, Sap30, Galnt7, ENSMUSG00000110289, ENSMUSG00000045746, Palld, Tll1, Cpe, Klhl2, Tmem192, Gm45242, Naf1, Psd3, Zfp930,
Zfp868, Zfp869, Zfp963, Tssk6, Sugp1, Mau2, Homer3, ENSMUSG00000087408, Crlf1, Fkbp8, Ssbp4, Lsm4, Arrdc2, Kcnn1, ENSMUSG00000020887, Ccdc124, Rpl18a, Map1s, Abhd8, Mrpl34, Ano8, Pgls, Unc13a, Insl3, Fcho1,
Zfp617, Tpm4, Ap1m1, Klf2, Eps15l1, Gm45779, Med26, Tmem38a, Smim7, Sin3b, Tom1, Gm45822, Rasd2, Nr3c2, Arhgap10, ENSMUSG00000097882, Pou4f2, Zfp827, ENSMUSG00000094594, Noazfp, Elmod2, Clgn, Scoc, Pkn1, Adgrl1,
Prkaca, Samd1, Gm37352, Zswim4, Mri1, Cacna1a, Nacc1, Gadd45gip1, Rad23a, Farsa, Mast1, Prdx2, Thsd8, Tnpo2, 4921524J17Rik, 1700051O22Rik, Gpt2, Dnaja2, Neto2, Mir8109, Itfg1, Phkb, Siah1a, ENSMUSG00000074178, Zfp423,
Heatr3, ENSMUSG00000055968, Mir7071, Tent4b, Adcy7, Brd7, Nkd1, Tox3, Gm6658, Crnde, Slc6a2, Gnao1, Gm30606, Amfr, Nudt21, Ogfod1, Mt2, Gm45774, Mt1, Nup93, Arl2bp, Ciapin1, Coq9, Dok4, Ccdc102a,
Kifc3, Usb1, Zfp319, Mmp15, Gins3, Ndrg4, Setd6, Got2, Bean1, Cmtm4, Dync1li2, ENSMUSG00000110630, Nae1, Ca7, B3gnt9, Matcap1, ENSMUSG00000110611, Fhod1, Kctd19, Lrrc36, Hsd11b2, Ripor1, Ctcf, Gm5914, Enkd1,
4933405L10Rik, Gfod2, Tsnaxip1, Ranbp10, Slc12a4, Dus2, Ddx28, Nfatc3, Slc7a6, Slc7a6os, Prmt7, Zfp90, Cdh1, Tango6, Has3, Utp4, Chtf8, Derpc, Sntb2, Vps4a, Gm16208, Pdf, Nfat5, Psmd7, Zfhx3,
Dhodh, Zfp821, Atxn1l, St3gal2, Aars1, Pdpr, ENSMUSG00000084808, Fa2h, Znrf1, Bcar1, Adat1, Adamts18, Maf, Cdyl2, Cmip, Mphosph6, ENSMUSG00000074065, Hsbp1, Mlycd, Necab2, Mbtps1, Dnaaf1, Hsdl1, Cotl1, Klhl36,
Usp10, ENSMUSG00000092329, Zdhhc7, A130014A01Rik, 6430548M08Rik, A330074K22Rik, Gins2, ENSMUSG00000097773, Clmb, Cox4i1, Emc8, Gm27021, Foxf1, ENSMUSG00000098560, Foxc2, Fbxo31, Map1lc3b, Zcchc14, Jph3, Klhdc4, ENSMUSG00000077421, Slc7a5, ENSMUSG00000074052, ENSMUSG00000091952, Zfpm1,
Cyba, Snai3, Rnf166, Ctu2, Trappc2l, Galns, Cbfa2t3, Ankrd11, 2810013P06Rik, Cpne7, Chmp1a, Spata33, Vps9d1, Zfp276, Spire2, Tubb3, Rhou, Abcb10, Taf5l, Galnt2, Pgbd5, 2310022B05Rik, Arv1, Ttc13, Fam89a,
Trim67, Fsaf1, Gnpat, Sprtn, Exoc8, Egln1, Sipa1l2, Map10, Slc35f3, Gm26397, Tomm20, Pard3, Dcun1d5, Tmem123, Cep126, Arhgap42, Cep57, Fam76b, Sesn3, Mre11a, Ankrd49, Panx1, Bkgd, Taf1d, Smco4,
Slc36a4, Zfp266, Pin1, Olfm2, Ppan, Eif3g, Cdc37, Keap1, Cdkn2d, Slc44a2, Gm39302, Ilf3, Dnm2, Carm1, Yipf2, Timm29, Dock6, Zfp599, Gm39307, Anln, Rp9, Bmper, Dpy19l1, Gm47772, B3gat1,
Acad8, Thyn1, Igsf9b, Ntm, Adamts8, Zbtb44, ENSMUSG00000111673, Aplp2, Nfrkb, Barx2, St3gal4, 4930581F22Rik, Tirap, Cdon, Ddx25, Pus3, Hyls1, Pate2, Ei24, Pknox2, Slc37a2, Gm48081, Tbrg1, Zfp202, Clmp,
Sorl1, Grik4, Arhgef12, Tlcd5, Oaf, Nectin1, Mcam, ENSMUSG00000097617, Cbl, Hinfp, C2cd2l, Hyou1, ENSMUSG00000111088, Bcl9l, Gm47205, Ddx6, Phldb1, Arcn1, Dscaml1, 4833428L15Rik, Cep164, Pcsk7, Rnf214, Sidt2, Pafah1b2,
Sik3, Zpr1, Cadm1, Rexo2, Gm5617, Rbm7, Usp28, Zw10, ENSMUSG00000105991, Drd2, Pih1d2, Nkapd1, Arhgap20, Fdx1, Rdx, Zc3h12c, Ddx10, Cul5, Gm16124, Slc35f2, Elmod1, Dmxl2, Dnaja4, Psma4, AY074887,
Chrna5, Ube2q2, Fbxo22, Scaper, Gm7435, Tspan3, Lingo1, Imp3, Ptpn9, Man2c1, Man2c1os, Prmt2ip, Ppcdc, Scamp5, Rpp25, Ulk3, Csk, Sema7a, Insyn1, Cd276, ENSMUSG00000103486, Nptn, Hcn4, Neo1, Bbs4,
Arih1, Celf6, Pkm, Larp6, Kif23, Coro2b, Fem1b, Cln6, Skor1, Map2k5, 2300009A05Rik, Gm16759, Smad3, Snapc5, Map2k1, Hacd3, Dpp8, Igdcc4, Igdcc3, Pdcd7, Kbtbd13, Spg21, Rbpms2, Zfp609, Pclaf,
Ppib, Snx1, Dapk2, Herc1, Usp3, Lactb, Tpm1, M5C1000I18Rik, C2cd4b, Vps13c, Rora, Ice2, Rnf111, Sltm, Gm10642, Adam10, Aldh1a2, Cgnl1, Tcf12, Mns1, Tex9, Rfx7, 4930509E16Rik, Nedd4, Prtg,
Pygo1, Ccpg1, Pierce2, Mapk6, 4933433G15Rik, Leo1, Tmod2, Lysmd2, Lrrc1, ENSMUSG00000099094, Gclc, Fbxo9, Cilk1, ENSMUSG00000065037, C920006O11Rik, Ddx43, ENSMUSG00000090724, Cgas, Eef1a1, ENSMUSG00000059422, Cox7a2, Senp6, Myo6, Sh3bgrl2, Elovl4,
Tent5a, Ibtk, ENSMUSG00000103715, ENSMUSG00000056031, Me1, A330041J22Rik, Snap91, Tbx18, Snx14, 9430037G07Rik, 9330159M07Rik, Gm26611, Tmed3, Morf4l1, Tbc1d2b, Plod2, B430319G15Rik, Dipk2a, Chst2, Paqr9, Trpc1, Atr, 1700065D16Rik, Gk5, Atp1b3,
Rasa2, Clstn2, Prr23a3, Pik3cb, Cep70, Gm38327, Mras, Nck1, Ppp2r3a, Ephb1, Ky, Ryk, Rab6b, Srprb, Cdv3, Tmem108, Nphp3, Gm33054, Mrpl3, Nudt16, Atp2c1, Ppm1m, Twf2, Alas1, Gm33564,
Poc1a, Rpl29, Pcbp4, Gm28959, Gpr62, Rad54l2, Rbm15b, Manf, ENSMUSG00000090207, Dock3, ENSMUSG00000092963, Cacna2d2, Tusc2, Sema3f, Apeh, Bsn, Gm37247, Dag1, Gm37401, Usp4, Klhdc8b, Ccdc71, Usp19, Impdh2, Wdr6,
P4htm, Arih2, Prkar2a, Ip6k2, Nckipsd, Cspg5, Scap, Kif9, Klhl18, Setd2, Nbeal2, Pth1r, Als2cl, Tmie, Lrrfip2, Trank1, Pdcd6ip, Clasp2, Ubp1, Crtap, Glb1, Tmppe, Trim71, Cnot10, Dync1li1,
Cmtm7, Gpd1l, Osbpl10, Eomes, Golga4, Itga9, Gm16295, Ctdspl, Acaa1a, Acvr2b, Exog, 4930516B21Rik, Scn5a, Csrnp1, ENSMUSG00000111639, Myrip, Eif1b, D830035M03Rik, Rpl14, Ctnnb1, Trak1, Vipr1, Lyzl4, Zbtb47, ENSMUSG00000097820,
Pomgnt2, ENSMUSG00000111873, Snrk, Abhd5, 9530059O14Rik, Zfp105, Tmem42, Gm9856, Gm49323, Exosc7, Zdhhc3, Limd1, Sacm1l, Ppp2r3d, Flicr, Ppp1r3f, Praf2, Otud5, Xk, Tspan7, Mid1ip1, Ddx3x, Kdm6a, Jade3, Cdk16
